Organism: Homo sapiens
Source: Harmonizome dataset DGIdb Drug Targets 2026
Set type: drug
Association: protein-drug associations by data aggregation and curation
Measurement: association by data aggregation

Genes (4):
CCRL2, ACKR4, CCR7, CXCR3

Gene set: CCL19
chemokine (C-C motif) ligand 19. This antimicrobial gene is one of several CC cytokine genes clustered on the p-arm of chromosome 9. Cytokines are a family of secreted proteins involved in immunoregulatory and inflammatory processes. The CC cytokines are proteins characterized by two adjacent cysteines. The cytokine encoded by this gene may play a role in normal lymphocyte recirculation and homing. It also plays an important role in trafficking of T cells in thymus, and in T cell and B cell migration to secondary lymphoid organs. It specifically binds to chemokine receptor CCR7. [provided by RefSeq, Sep 2014] (NCBI Entrez Gene Database, 6363)
Link: https://dgidb.org/results?searchType=drug&searchTerms=CCL19
